# Testicular Embryonal Carcinoma

Organism: Homo sapiens
Source: Harmonizome dataset DisGeNET Gene-Disease Associations
Set type: disease
Association: gene-disease associations curated from genetic association studies
Measurement: genetic association by data aggregation from genome-wide association and other genetic association studies

Genes (8):
- ARHGAP24 (Rho GTPase activating protein 24)
- H2AX (H2A.X variant histone)
- PPP1R10 (protein phosphatase 1 regulatory subunit 10)
- TNF (tumor necrosis factor)
- TNFRSF8 (TNF receptor superfamily member 8)
- TP53 (tumor protein p53)
- TP73 (tumor protein p73)
- USP13 (ubiquitin specific peptidase 13)

Link: https://www.disgenet.org/browser/0/1/0/C0238448
